Organism: Gallus gallus
Source: miRDB v6.0
Method: targets predicted by MirTarget, scored from 50 to 100; a score above 80 is most likely real

Predicted targets, score 80 to 90 (243):
RAP2A, LGR5, YPEL2, NCBP2, RAPGEF2, WIPF1, HMG20A, TYR, NALCN, SLIT1, TLL2, PAWR, MFSD6, TCFL5, TMOD2, LOC107051846, UBN2, DCLRE1A, PTPRM, TMEM47, PUS7L, G3BP2, LRRC8D, NAV3, MIEF2,
GALNT2, TAOK1, PTPDC1, OGN, BORA, RHOG2, RAP1B, BTBD10, PNPLA3, ALG1, ATP2A2, AIDA, RNF114, SOS1, MEX3D, SAMD8, FOXO6, NUFIP2, LATS2, RHBDD2, CEP170B, WDR44, TRIM2, CCSAP, GPATCH11,
SIK3, BCOR, SLCO5A1, NBN, CACHD1, PTPN13, SACK1B, PCDH17, MICU2, AGR2, ARHGEF6, RFX7, SOX3, SEMA6B, KLF9, LSM14B, PARG, KLHL32, SUPT3H, KCNQ5, CERT1, LOC100857197, TRIO, PTPN2, DCUN1D4,
TXNDC5, GXYLT1, AKT1, A1CF, ARL6IP5, SGCD, STK10, TRIM23, INPP5F, SH3BGRL, PLCXD3, SIX1, MTMR8, ALG10, GPR180, PGRMC1, EPC2, LOC101748521, ADGRA2, PTP4A1, VPS26B, ZBTB10, SEMA6D, SMAP1, PRPF40A,
SNAI2, EPHA10, LOC427933, SLC35F3, ASPA, SH2B3, DDX11, POLR3G, DEPDC1, CYP1B1, RXFP1, CEP112, FAM46D, CETN2, RCOR1, PLXNA2, HMGB3, RABGAP1, GRB10, CARS, RGS9BP, MYO16, QKI, ATAD2B, CBX7,
YTHDF2, DNAJC13, MTMR9, SLC25A25, NUS1, ARHGEF3, B4GALT6, AQP3, SACK1F, CDCP1, RALYL, MIER2, CCDC88A, MTTP, RAB8A, RAB23, IP6K3, FA2H, DLG5, TMCO3, RNF220, RNF14, RASEF, INO80D, MAP3K13,
ELOVL5, SERAC1, ATL2, GLCE, GABRA1, ASXL3, PARVB, UBE2V2, SOCS3, PANK3, SALL4, PCDH10, ZMYND8, TNRC6C, PDSS1, NR3C1, MOB4, TMEFF1, SYP, CAPN5, FBXL17, ATP2B1, FUCA2, THRB, TBL1XR1,
ARID4B, NF1, BNC2, EED, LONRF1, ZNF592, CSNK1A1, SLC35A3, SOX13, SH3D19, RNF111, CACYBP, RBFOX1, AACS, PARK2, ESM1, ATRN, KLF13, SPATA6, GLCCI1, ZNF365, HEG1, STIL, DGKQ, RAI14,
PLCH1, CAPN7, UBE2D3, SEMA3A, SLC18A2, SEPTIN4, PKNOX2, NR6A1, SSH2, IL1RAPL2, PDCD5, TMEM41B, PIP4K2B, BOD1, ESYT3, RASA2, PPID, F2R, SATB1, HOXA1, SNAP47, PUS10, SOX30, FAM110B, PJA2,
TENM1, MAPK1IP1L, LY86, PDCD10, RIT1, NTRK2, NABP1, DZIP1, CACNB2, MAML1, SHISA2, EPG5, SEC61A2, ELMOD2, CEP19, ZBTB18, SCN8A, PHACTR2

Predicted targets, score 90 to 100 (248):
LRRC17, CLOCK, UBE3C, NRG3, PPP1R12A, ATVR1, OTUD6A, DENND4A, STAC, ADGRD1, GATM, CDC37L1, CHKA, TAF4B, PROSER1, RHOB, ZCCHC24, NFATC3, CADM2, RTKN2, CBLB, MAP3K7, ZNF488, TENM3, RASA1,
DPYSL2, PAXBP1, SLC7A10, ZNF608, MANEAL, STK17B, HDAC9, LOC422106, HSPD1, FAM91A1, CHD1, ADAMTS9, NR5A2, GALNT1, STOX2, HIC2, ANAPC10, PPIP5K2, HBS1L, CARF, TENT5A, REEP3, TRIL, LGI1, CHSY1,
YAF2, CAPZA1, DESI2, SLC4A7, NEIL3, PFN2, ZCCHC2, BRD10, GDNF, KLHL28, FIGN, SEC23A, SCAMP4, FAM199X, TRABD, EPB41L3, PIP4K2A, UBAC1, APBA1, GFPT2, CALD1, STX2, KIF3B, SLC35F4, GRHL1,
NADK, HCFC2, SP4, GALNT7, FZD3, GSKIP, PRICKLE1, GLIPR2, IRX4, IRF4, ADGRA3, BECN1, SHOC2, PGP, ARID4A, RASD1, TFDP1, LANCL3, MBNL3, SCN5A, NDNF, SRD5A1, KLF10, CD99L2, NEDD4,
ITPK1, EDNRA, MARCHF8, THAP12, ZNF827, PLPPR4, ANKHD1, SRP54, GNG10, ABRACL, LNPK, NDEL1, TTPA, KMT2C, CHL1, CCDC6, GCLC, MARCHF1, RNF165, NCAM1, GYG2, C2CD2, SSBP2, ANKRD17, PPTC7,
YOD1, GPR160, ZNRF1, SRSF7L, ADRA1D, PLAGL2, ACTC1, ARHGAP11B, NT5E, R3HDM1, CYRIA, STK39, NAALADL2, VAT1L, DDAH1, MMD, XPO1, WNT8A, LRRC40, ORAI2, SCN3A, PRDM1, SON, TDG, KDM3A,
CNOT9, ZNF521, LHX8, PAPOLB, PCGF3, ATP6V1C1, ROPN1L, DLL4, CCNK, FNIP2, GIGYF2, RRAD, LIN28B, LARGE1, CAND1, ABAT, SNX16, WWP1, RFX6, CRKL, CHD7, RASGEF1B, RORA, ERG, SLC30A4,
PPP1R9A, AMOTL2, BICDL1, SOCS1, TM9SF2L, PLXNC1, NR4A2, TNFRSF19, PPP3CA, KLHL42, DCBLD1, DLGAP4, ADAMTS5, VRK1, MAN1A2, SETD7, CUL2, WDR7, MIER3, SCN2A, FRZB, SETD5, CPSF6, FGD6, KCTD7,
PHTF2, NRBF2, CSMD3, PDE7A, ANKRD26, BNIP3L, AP3S1, KLHL20, KSR1, ADAMTS6, KIAA0930, MAD2L1BP, PSMD5, TBC1D2B, MAST4, EDEM3, ESCO1, RUNX3, PDIA5, PNISR, UBE2J1, NT5C1B, TTLL7, ADCY7, PPP3R1,
FHIP2A, TBC1D15, TWF1, CHST1, SGCB, CCNT2, HSFX2, FAM124A, FST, SLC1A2, LRP6, PPARGC1A, LRCH2, STIM2, ZDHHC17, TMCC1, NAPEPLD, EML4, ATOSA, SPAST, BNC1, LARP1B, ZDHHC21

Transcript models since retired from RefSeq, score 80 or more (330):
XM_015282802, XM_015278214, XM_004945308, XM_015290619, XM_015294033, XM_015288652, XM_015281920, XM_015281223, XM_015285325, XM_015278254, XM_004943933, XM_015287868, XM_015275137, XM_015278243, XM_015282683, XM_015287863, XM_015278247, XM_004949695, XM_015284829, XM_015294594, XM_015291052, XM_015282324, XM_015283899, XM_015293158, XM_415769,
XM_015290999, XM_015281790, XM_015275133, XM_015291944, XM_015291899, XM_015291140, XM_015274758, XM_015281326, XM_015287389, XM_015297936, XM_015286366, XM_015287342, XM_015291945, XM_015288602, XM_015290127, XM_015288827, XM_015289635, XM_004938330, XM_015282684, NM_204265, XM_015281400, XM_015281955, XM_015288813, XM_015289911, XM_015277387,
XM_015281336, XM_015300016, XM_004937722, XM_015296103, XM_015291967, XM_015290220, XM_004942633, XM_015297001, XM_015298038, XM_015294493, XM_015282815, XM_015287862, XM_015291898, XM_015281323, XM_015294593, XM_015288382, XM_417306, XM_015275135, XM_004941182, XM_015282686, XM_015276519, XM_015295709, XM_015297933, XM_015297934, XM_015289633,
XM_015282682, XM_015281227, XM_015276500, XM_015278255, XM_004945080, XM_015282485, XM_015294492, XM_015282797, XM_015288805, XM_015301124, XM_015289634, XM_015281656, XM_015298036, XM_015287860, XM_015286586, XM_015276104, NM_001031236, XM_015287468, XM_015276054, XM_015287865, XM_015282814, XM_015288379, XM_015282543, XM_015295846, XM_015294111,
XM_004944723, XM_419890, XM_015289356, XM_004942276, XM_015276056, XM_422725, XM_419832, XM_015290375, XM_004936967, XM_416117, XM_004946854, XM_015281954, XM_015298118, XM_015285327, XM_015282804, XM_415853, XM_015288654, XM_015281224, XM_015285295, XM_015283791, XM_015298043, XM_004937731, XM_015296702, XM_015291943, XM_015281048,
XM_015276174, XM_422137, XM_015280187, XM_015287343, XM_004937533, XM_015282801, XM_015289393, XM_015282803, XM_015281426, XM_015281657, XM_015289630, XM_015290131, XM_015275736, XM_015277581, XM_015291901, XM_015275735, XM_015280105, XM_015281228, XM_015280325, XM_015298035, XM_004936566, XM_015298040, XM_015278509, XM_015276499, XM_015294032,
XM_015291665, XM_003642990, XM_004942659, XM_015294113, XM_015278496, XM_015281427, XM_418870, XM_015282582, XM_004941065, XM_015290670, XM_015292523, XM_015281230, XM_015285297, XM_015290133, XM_421946, XM_422352, XM_420402, XM_015291966, XM_015278248, XM_015290881, XM_015290497, XM_416008, XM_015291942, XM_015298034, XM_015276501,
XM_015295785, XM_015290134, XM_015278246, XM_015278245, XM_015291879, XM_015288799, XM_420039, XM_015285322, XM_015287921, XM_015295845, XM_004937723, XM_015291947, XM_015299519, XM_015281029, XM_015289621, XM_015284053, XM_015278639, XM_015296701, XM_015294110, XM_015287866, XM_413805, XM_015292214, XM_015296290, XM_015300256, XM_015294595,
XM_015274753, XM_015284841, XM_004946673, XM_015287861, XM_015276502, XM_015278889, XM_015279525, XM_015291937, XM_015288381, XM_015279225, XM_015290878, XM_015278249, XM_015283299, XM_015285697, XM_004941184, XM_015276927, XM_015291057, XM_015288384, XM_015284681, XM_015281573, XM_015276055, XM_015300252, XM_015285321, XM_015281424, XM_015281921,
XM_015282800, XM_015276556, XM_015278887, XM_015276371, XM_015275139, XM_015298037, XM_015281325, XM_015275136, XM_015282565, XM_015288380, XM_015276060, XM_015292210, XM_015292524, XM_015287867, XM_015284677, XM_015281430, XM_015287456, XM_015276555, XM_015292209, XM_015285324, XM_015275138, XM_015276503, XM_015298033, XM_004945338, XM_015293518,
XM_015285293, XM_004937725, XM_015275703, XM_015284488, XM_015284051, XM_015285326, XM_015295784, XM_015278653, XM_015297011, XM_015281229, XM_015285284, XM_015289631, XM_015291941, XM_015280667, XM_015282570, XM_015288442, XM_015294568, XM_015287771, XM_015291975, XM_015294589, XM_001234746, XM_015282763, XM_015282680, XM_015290132, XM_015276175,
XM_003640519, XM_015281040, XM_015281222, XM_004941185, XM_004939343, XM_004935478, XM_015281390, XM_004939868, XM_015300015, XM_015288794, XM_015289636, XM_015296394, XM_015291900, XM_015293519, XM_015291902, XM_015293945, XM_015281423, XM_015275134, XM_015285083, XM_015285296, XM_015292248, XM_015281226, XM_015289358, XM_015285323, XM_015285328,
XM_015275786, XM_015292212, XM_015276517, XM_015278253, XM_004945340, XM_015276553, XM_015289907, XM_015288603, XM_015291940, XM_015281043, XM_015276516, XM_015281951, XM_015285439, XM_004945336, XM_015294488, XM_015281338, XM_015281950, XM_015285438, XM_015290229, XM_004941226, XM_015296458, XM_004938794, XM_015277389, XM_015300012, XM_015278888,
XM_418719, XM_015298041, XM_015286588, XM_015276370, XM_003640497

microRNA: gga-miR-30c-5p
